# IL17RB

Organism: Homo sapiens
Source: Enrichr library BioPlex 2017
Set type: proteins that physically interact with the named protein or belong to its complex
Resource: http://bioplex.hms.harvard.edu/

Genes (22):
- STIM1 (stromal interaction molecule 1)
- PIGQ (phosphatidylinositol glycan anchor biosynthesis class Q)
- ATP2A3 (ATPase sarcoplasmic/endoplasmic reticulum Ca2+ transporting 3)
- BTN2A2 (butyrophilin subfamily 2 member A2)
- TMEM63B (transmembrane protein 63B)
- ST7L (suppression of tumorigenicity 7 like)
- SLC35F5 (solute carrier family 35 member F5)
- RETSAT (retinol saturase)
- CISD2 (CDGSH iron sulfur domain 2)
- EPHA7 (EPH receptor A7)
- ANKLE2 (ankyrin repeat and LEM domain containing 2)
- ACVR2B (activin A receptor type 2B)
- BMPR1A (bone morphogenetic protein receptor type 1A)
- SELENOO (selenoprotein O)
- MFAP3 (microfibril associated protein 3)
- AMIGO1 (adhesion molecule with Ig like domain 1)
- RNF149 (ring finger protein 149)
- RNFT1 (ring finger protein, transmembrane 1)
- TYW1 (tRNA-yW synthesizing protein 1 homolog)
- SLC30A1 (solute carrier family 30 member 1)
- HLA-F (major histocompatibility complex, class I, F)
- RHOBTB3 (Rho related BTB domain containing 3)
